Organism: Homo sapiens
Source: Enrichr library huMAP
Set type: proteins that physically interact with the named protein or belong to its complex
Resource: http://proteincomplexes.org/

Genes (18):
- SMARCA2 (SWI/SNF related BAF chromatin remodeling complex subunit ATPase 2)
- ARID1A (AT-rich interaction domain 1A)
- ARID1B (AT-rich interaction domain 1B)
- SMARCD2 (SWI/SNF related BAF chromatin remodeling complex subunit D2)
- SMARCE1 (SWI/SNF related BAF chromatin remodeling complex subunit E1)
- SMARCC1 (SWI/SNF related BAF chromatin remodeling complex subunit C1)
- SMARCC2 (SWI/SNF related BAF chromatin remodeling complex subunit C2)
- DPF3 (double PHD fingers 3)
- SMARCD3 (SWI/SNF related BAF chromatin remodeling complex subunit D3)
- SMARCA4 (SWI/SNF related BAF chromatin remodeling complex subunit ATPase 4)
- DPF2 (double PHD fingers 2)
- SS18 (SS18 subunit of BAF chromatin remodeling complex)
- TBL1XR1 (TBL1X/Y related 1)
- BCL7B (BAF chromatin remodeling complex subunit BCL7B)
- BRD7 (bromodomain containing 7)
- ARID2 (AT-rich interaction domain 2)
- ACTL6A (actin like 6A)
- SMARCD1 (SWI/SNF related BAF chromatin remodeling complex subunit D1)

Set: SMARCB1
